Gene list: aminoglycoside antibiotic metabolic process
Species: Homo sapiens
Database: Harmonizome dataset GO Biological Process Annotations 2015
Description: The chemical reactions and pathways involving an aminoglycoside antibiotic, any member of a group of broad spectrum antibiotics, of similar toxicity and pharmacology, that contain an aminodeoxysugar, an amino- or guanidino-substituted inositol ring, and one or more residues of other sugars. The group includes streptomycin, neomycin, framycetin, kanamycin, paromomycin, and gentamicin. (Gene Ontology, GO_0030647)
Link: http://amigo.geneontology.org/amigo/term/GO:0030647
Set type: biological process

Genes (9):
- AKR1B10 (aldo-keto reductase family 1 member B10)
- AKR1B1 (aldo-keto reductase family 1 member B)
- AKR1C4 (aldo-keto reductase family 1 member C4)
- AKR7A2 (aldo-keto reductase family 7 member A2)
- AKR1C1 (aldo-keto reductase family 1 member C1)
- SLC34A1 (solute carrier family 34 member 1)
- AKR1C2 (aldo-keto reductase family 1 member C2)
- CBR4 (carbonyl reductase 4)
- AKR1C3 (aldo-keto reductase family 1 member C3)
